STXBP2 (Homo sapiens): relations recorded in MSigDB transcription factor motif sets

STXBP2 has its expression controlled by EGR1; EGR2; EGR3; ELK1; GATA1; MAX; MYC; MYOD1; SP1; TCF3.